Organism: Homo sapiens
Source: miEAA, NPInter mature

microRNAs (28):
hsa-miR-1271-3p, hsa-miR-135b-5p, hsa-miR-96-5p, hsa-miR-409-5p, hsa-miR-182-3p, hsa-miR-668-3p, hsa-miR-9-5p, hsa-miR-6893-3p, hsa-miR-301b-3p, hsa-miR-133b, hsa-miR-134-5p, hsa-miR-1298-5p, hsa-miR-193b-3p, hsa-miR-219a-5p, hsa-miR-31-5p, hsa-miR-218-1-3p, hsa-miR-216a-3p, hsa-miR-615-3p, hsa-miR-7-2-3p, hsa-miR-22-3p, hsa-miR-382-5p, hsa-miR-301a-3p, hsa-miR-224-5p, hsa-miR-454-3p, hsa-miR-181b-3p,
hsa-miR-296-3p, hsa-miR-221-3p, hsa-miR-485-3p

microRNA set: CTD-2228K2.5
